base conversion or substitution editing
Gallus gallus, Gene Ontology annotations

Any base modification or substitution events that result in alterations in the coding potential or structural properties of RNAs as a result of changes in the base-pairing properties of the modified ribonucleoside(s).

Identifier: GO:0016553
Synonyms: base conversion/substitution editing
Parent terms: is a RNA modification
Child terms with annotated genes: adenosine to inosine editing (5); cytidine to uridine editing (4)
Aspect: biological process
Evidence codes: IEA electronic annotation

Genes annotated directly (1):
- ADARB1 (adenosine deaminase, RNA specific B1): involved in, IEA

Further genes annotated to more specific terms (8):
ADAT2, LOC107051715, ADAR, ADARB2, AICDA, A1CF, APOBEC2, RBM47
